Organism: Rattus norvegicus
Source: miEAA, GO Annotations indirect mature

microRNAs (2):
- rno-miR-200a-3p
- rno-miR-31a-5p

microRNA set: regulation of secondary heart field cardioblast proliferation (GO:0003266)
